NSAID-Enteropathy
Rattus norvegicus, Rat Genome Database disease ontology annotations

Injury of the small intestine caused by non-steroidal anti-inflammatory drugs involving lesions that may contribute to ulceration.

Identifier: DOID:9006937
Synonyms: nonsteroidal anti-inflammatory drug-induced enteropathy; NSAID-induced enteropathy
Parent terms: is a Drug-Induced Enteropathy
Evidence codes: IDA direct assay; IEP expression pattern

Genes annotated directly (3):
- Casp9 (caspase 9): IEP PMID:25014874
- Ptger3 (prostaglandin E receptor 3): treatment, IDA PMID:11991626
- Ptger4 (prostaglandin E receptor 4): treatment, IDA PMID:11991626
